resistance to chemicals: decreased (glucitol)
Saccharomyces cerevisiae S288C, Saccharomyces Genome Database phenotype annotations

Parent terms: is a resistance to chemicals: decreased

Genes whose perturbation gives this phenotype (2):
- PHO85 (cyclin-dependent serine/threonine-protein kinase PHO85): null, classical genetics PMID:12077337
- PHO80 (Pho80p): null, classical genetics PMID:12077337
